# Leber congenital amaurosis 11

Organism: Rattus norvegicus
Source: Rat Genome Database disease ontology annotations
Evidence codes: ISO sequence orthology

A Leber congenital amaurosis that has material basis in mutation n the IMPDH1 gene on chromosome 7q31.3-q32.

Genes annotated directly (1):
- Impdh1 (inosine monophosphate dehydrogenase 1): ISO from CTD; ISO from OMIM; ISO from ClinVar PMID:15851576

Identifier: DOID:0110216
Synonyms: LCA11
Parent terms: is a autosomal dominant disease; is a Leber congenital amaurosis
